Organism: Homo sapiens
Source: BloodGen3 blood transcription modules
Method: co-expression across 16 blood transcriptome conditions

Genes (44):
NADSYN1, TBC1D2B, APBB3, SLC46A2, ERICH1, ZNF839, SULT1A4, WHR1, TNPO3, ZEB2, IER5, CLDN15, TNS3, USF2, NBPF3, TTC32, BRD8, ARHGEF1, RIPK3, NUP50, DAGLB, IQGAP2, PIGB, ACADVL, STIM1,
UBE4B, MINDY3, PRKCZ, LOC644799, ANKFY1, YTHDF3, BRD3, PLAGL2, NOL12, DGAT1, USP34, IMPA1, CDK7, ACAD8, TRIM41, PHYKPL, SNX14, DIAPH1, ASB8

Module: M14.1 Gene transcription
Module aggregate: A32
